# abnormal neuroanatomy (part 2 of 4)

Organism: Drosophila melanogaster
Source: FlyBase phenotype annotations (phenotypic class, or the anatomical structure affected)
Aspect: phenotypic class

Phenotype that is any abnormality in the anatomy of the nervous system (FBbt:00005093). 'nervous system' is defined as: 'All the nerve centers and nerve fibers in the central, visceral and peripheral nervous systems.'

Genes whose perturbation gives this phenotype, continued:
- dysc: dysc<unspecified> (third instar larval stage) PMID:25359729; dysc<c03838> (recessive, third instar larval stage) PMID:25359729; dysc<s168> (recessive, third instar larval stage) PMID:25359729; 1 more
- E(Pc): E(Pc)<1> (recessive) PMID:21284845
- E(spl)m8-HLH: E(spl)m8-HLH<rv1> (embryonic stage) PMID:21901108
- E(z): E(z)<63> (somatic clone) PMID:17437999; E(z)<731> (somatic clone) PMID:16495309
- E2f1: E2f1<07172> PMID:15580266; E2f1<09C008> PMID:26092715
- Eaat1: Eaat1<hypo> (larval stage) PMID:31318331
- eas: eas<unspecified> PMID:11691997; eas<alaP> PMID:15766757; eas<alaE13> PMID:11691997; 1 more
- Eb1: Eb1<04524> PMID:22764224
- ebi: ebi<1-334.GMR> (adult stage, progressive) PMID:22666340; ebi<k16213> (adult stage, progressive, somatic clone) PMID:22666340
- ecd: ecd<1> (heat sensitive) PMID:23160410; ecd<1> (third instar larval stage) PMID:11152710; ecd<1> (larval stage, recessive, heat sensitive) PMID:9133367
- Echs1 (Enoyl-CoA hydratase, short chain 1): Echs1<mu11> (adult stage, progressive, somatic clone - tissue specific) PMID:40056416
- EcR (Ecdysone receptor): EcR<A-ΔC655.W650A.UAS> PMID:19710167; EcR<A.hs> PMID:23160410; EcR<GAL4::LBD.hs> PMID:23160410; 2 more
- ed: ed<2B8> (recessive) PMID:14623819
- edl (ETS-domain lacking): edl<k06602> PMID:12538513
- Efa6 (Exchange factor for Arf 6): Efa6<12> (P-stage, somatic clone) PMID:34338441; Efa6<GX6w-> (embryonic stage) PMID:31718774; Efa6<KO1> (embryonic stage) PMID:31718774; 1 more
- eff: eff<j2C8> PMID:16880123; eff<D73> PMID:16880123; eff<8> (somatic clone) PMID:12818174
- Efhc1.1: Efhc1.1<KO> (recessive, third instar larval stage) PMID:21835885
- Egfr: Egfr<f5> PMID:17070515; Egfr<f2> PMID:11874912; Egfr<f2> (embryonic stage) PMID:12967983
- egh: egh<9pp4> PMID:16182276; egh<3> PMID:16182276; egh<7> PMID:16182276; 3 more
- egl: egl<unspecified>
- egr: egr<1> (embryonic stage, conditional) PMID:25754009; egr<1> (adult stage, progressive) PMID:32715522; egr<1> (P-stage) PMID:39833565; 1 more
- eIF4E1 (eukaryotic translation initiation factor 4E1): eIF4E1<HMS00969> (third instar larval stage) PMID:26102195; eIF4E1<GD1432> (third instar larval stage) PMID:26102195
- Eip74EF: Eip74EF<A.hs> (heat sensitive) PMID:22343898
- Eip75B: Eip75B<ΔC> (somatic clone) PMID:26771490; Eip75B<Δ51> (somatic clone) PMID:26771490
- elav: elav<E476> PMID:17049509; elav<5> PMID:17049509; elav<5> (embryonic stage) PMID:26124284
- Elp3: Elp3<1> PMID:18996918; Elp3<2> PMID:18996918
- ema: ema<f07675> (recessive) PMID:20194640
- emc: emc<ip15> (embryonic stage) PMID:7956831; emc<AP6> (larval stage, somatic clone) PMID:39041866
- ems: ems<3> (somatic clone) PMID:19055770; ems<2> PMID:2576012; ems<3> (adult stage, somatic clone) PMID:18550709; 1 more
- en: en<54> PMID:17126316; en<C> (embryonic stage) PMID:8812058
- ena: ena<23> (somatic clone) PMID:15572110; ena<210> (adult stage, somatic clone) PMID:32191286; ena<Δ151> (adult stage, somatic clone) PMID:32191286; 8 more
- EndoA: EndoA<EP927> (recessive, somatic clone); EndoA<EP927> (somatic clone) PMID:14627659; EndoA<10> (larval stage) PMID:11927550; 4 more
- EndoGI: EndoGI<cwk> (embryonic stage) PMID:21055464
- endos: endos<1> (larval stage) PMID:21852956
- enok: enok<K1293> (somatic clone, third instar larval stage) PMID:18516287; enok<Q253> (somatic clone, third instar larval stage) PMID:18516287
- Eph: Eph<KD> (third instar larval stage) PMID:22615969; Eph<x652> PMID:16613832
- Ephrin: Ephrin<KG09118> PMID:16613832; Ephrin<RS5> (third instar larval stage) PMID:22615969
- erm: erm<1> (adult stage, somatic clone) PMID:33766917; erm<1> (somatic clone) PMID:20152183; erm<1> PMID:20152183; 2 more
- esc: esc<21> (somatic clone) PMID:17437999; esc<21> (larval stage) PMID:17437999
- esn: esn<KO6> (third instar larval stage) PMID:21937715
- eve: eve<ΔRP2A> PMID:16540509; eve<unspecified> PMID:16085495; eve<3> PMID:24560702; 1 more
- ewg: ewg<2> (somatic clone, third instar larval stage) PMID:18419806
- ex: ex<1> (embryonic stage) PMID:26592338
- exd: exd<B108> PMID:19799999
- exex: exex<KK30> PMID:12123607
- ey: ey<JD> PMID:11153010; ey<D1Da> PMID:11153010; ey<OK107> PMID:19666017
- eya (eyes absent): eya<D1> (embryonic stage) PMID:9527880; eya<cli-IID> (somatic clone, third instar larval stage) PMID:27381228; eya<07A002> PMID:26092715; 1 more
- Fak: Fak<CG1> PMID:17360775; Fak<CG1> PMID:21515581; Fak<CG1> (third instar larval stage)
- Fas1: Fas1<TE89Da> PMID:7472428; Fas1<+t23> PMID:7472428
- Fas2: Fas2<e76> (dominant) PMID:11923414; Fas2<e76> PMID:16055111; Fas2<e76> PMID:15607949; 15 more
- Fas3: Fas3<E25> (embryonic stage, recessive) PMID:9374410; Fas3<Mhc.PC> PMID:10699982; Fas3<Mhc.PC> (embryonic stage) PMID:9374410; 1 more
- fbl: fbl<1> PMID:19602483
- fd3F: fd3F<1> (adult stage) PMID:22698283; fd3F<1> (embryonic stage) PMID:22698283
- fdl: fdl<P> (recessive) PMID:10623899
- Fen1: Fen1<EY12786> (larval stage) PMID:24598157
- fend: fend<B23> (larval stage) PMID:11984842
- Fer2: Fer2<e03248> PMID:25340742; Fer2<e03248> (adult stage, recessive) PMID:35301315; Fer2<MB09480> (adult stage, progressive) PMID:35301315
- fh: fh<1> (adult stage, somatic clone) PMID:27343351
- fid (fire dancer): fid<KO> (larval stage) PMID:37642556; fid<HA+IC> (larval stage) PMID:37642556; fid<HA> (larval stage) PMID:37642556; 1 more
- Fife: Fife<ex1027> (third instar larval stage) PMID:23197698
- Fili: Fili<CRISPR> (adult stage, cell non-autonomous, somatic clone) PMID:31341080; Fili<CRISPR> (adult stage) PMID:31341080
- fkh: fkh<6> PMID:18336071; fkh<6> PMID:17070515
- Fmr1: Fmr1<Δ113M> (dominant, third instar larval stage) PMID:27273096; Fmr1<Δ113M> (adult stage) PMID:28793261; Fmr1<Δ113M> (recessive, third instar larval stage) PMID:25908854; 51 more
- fne: fne<KOZ40> (cell autonomous, larval stage) PMID:33370772; fne<KOZ40> (prepupal stage) PMID:33370772
- fog: fog<4> PMID:17560973
- foi: foi<D3-66> PMID:15464587; foi<B1-089> PMID:15464587; foi<j8E8> PMID:15464587; 2 more
- for: for<20-29> (dominant, embryonic stage) PMID:27098704; for<s> (larval stage) PMID:10493773; for<lsR92> (larval stage) PMID:10493773; 1 more
- FoxP: FoxP<del> (third instar larval stage) PMID:30753188; FoxP<del> PMID:30753188
- fra: fra<957> (embryonic stage) PMID:26893348; fra<unspecified> PMID:18948420; fra<unspecified> PMID:16085495; 10 more
- fra::robo3: fra::robo3<robo3FraIg1> (embryonic stage) PMID:39909366
- frac: frac<Δ2> (embryonic stage) PMID:21471368; frac<Δ1> (embryonic stage) PMID:21471368
- Frl (Formin-like): Frl<ExK62> (adult stage, somatic clone) PMID:26801180; Frl<Ex83> (adult stage, somatic clone) PMID:26801180; Frl<Ex88> (adult stage, somatic clone) PMID:26801180
- Frq1: Frq1<hs.PP> (larval stage, heat sensitive) PMID:9749705
- Frq2: Frq2<V7> (larval stage) PMID:9749705; Frq2<V7> (larval stage) PMID:17970740
- fru: fru<ΔC> PMID:16753560; fru<M> (adult stage, dominant, female limited) PMID:26390382; fru<M> (adult stage, female) PMID:24440391; 3 more
- fs(1)h: fs(1)h<1112> (somatic clone, third instar larval stage) PMID:25184680; fs(1)h<1112> (first instar larval stage, somatic clone) PMID:25184680
- Fsn: Fsn<f06595> (third instar larval stage) PMID:17697379
- ft: ft<G-rv> (embryonic stage) PMID:26592338; ft<8> (adult stage, cell autonomous, progressive, somatic clone) PMID:21278706
- ftz-f1: ftz-f1<ex7> (somatic clone) PMID:21131955
- FucTA: FutA<f03774> PMID:21203496
- futsch: futsch<N94> (recessive) PMID:10839356; futsch<K68> (recessive) PMID:10839356; futsch<N94> (late embryonic stage) PMID:30837222; 10 more
- fz (frizzled): fz<15> (dominant) PMID:17032066; fz<15> (P-stage, somatic clone) PMID:33113378
- fz2: fz2<C1> PMID:16369482; fz2<C1> PMID:17032066; fz2<C1> (P-stage, somatic clone) PMID:33113378
- fzr: fzr<B> (larval stage, somatic clone - tissue specific) PMID:34788397; fzr<19C6> (embryonic stage) PMID:20890296; fzr<20E1> (embryonic stage) PMID:20890296; 6 more
- fzy: fzy<5032> (larval stage) PMID:24598157; fzy<5032> (larval stage, somatic clone) PMID:24598157; fzy<4> (larval stage, somatic clone) PMID:24598157
- G9a: G9a<DD1> (third instar larval stage) PMID:21245904; G9a<DD2> PMID:21245904
- Gale: Gale<h> (larval stage) PMID:27466186
- Galphai: Gαi<P8> (germline clone) PMID:16228012; Gαi<P8> PMID:16213218; Gαi<57> PMID:16228011
- Galphaq: Gαq<1> (third instar larval stage) PMID:28196412
- Galt: Galt<Δ1AP2> (third instar larval stage) PMID:25326312; Galt<Δ1AP2> (larval stage) PMID:27466186
- gammaCOP: γCOP<10> (adult stage, progressive, somatic clone) PMID:37498742
- gbb: gbb<1> PMID:26092715; gbb<04FK> PMID:26092715; gbb<03F122> PMID:26092715
- Gbeta13F: Gβ13F<f261> (germline clone) PMID:16228012
- gcm: gcm<N7-4> (recessive, somatic clone) PMID:21708145; gcm<ΔP1> (recessive, somatic clone) PMID:19091965; gcm<G78> PMID:25044731; 8 more
- gek: gek<omb1080> (larval stage) PMID:22007130; gek<omb1080> (pupal stage, somatic clone) PMID:22007130; gek<omb1080> (larval stage, somatic clone) PMID:22007130; 2 more
- gfzf: gfzf<CZ811> (adult stage, somatic clone) PMID:31101394; gfzf<CU338> (adult stage, somatic clone) PMID:31101394; gfzf<541> (adult stage, somatic clone) PMID:31101394
- gig (gigas): gig<109> PMID:7965385; gig<109> (somatic clone) PMID:9437021; gig<109> (somatic clone) PMID:11487649; 1 more
- Girdin: Girdin<101> (P-stage) PMID:26058848
- Git: Git<ex21C> (adult stage) PMID:25792865
- gkt: Tdp1<A12> (germline clone) PMID:15556867
- gl: gl<3> (adult stage) PMID:26952983; gl<60j> (larval stage) PMID:7781904; gl<2> PMID:17070515; 7 more
- GLaz: GLaz<Δ2> (dominant, larval stage) PMID:33893307
- GlcAT-P: GlcAT-P<brv3> (larval stage) PMID:22132223; GlcAT-P<brv2> (larval stage) PMID:22132223; GlcAT-P<brv1> (larval stage) PMID:22132223; 1 more
- GlnRS: GlnRS<05461> (adult stage, somatic clone) PMID:17529987
- glo: glo<162x> (somatic clone, third instar larval stage) PMID:18472422; glo<162x> (third instar larval stage) PMID:18472422
- glu: glu<04C205> PMID:26092715
- GluRIIA (Glutamate receptor IIA): GluRIIA<AD9> PMID:16014728; GluRIIA<AD9> PMID:9427247; GluRIIA<SP16> PMID:9427247
- GlyRS: GlyRS<team> (adult stage, somatic clone) PMID:17529987; GlyRS<EX34> (adult stage, somatic clone) PMID:17529987
- GM130: GM130<Δ23> (larval stage) PMID:24835455
- gogo: gogo<D869> (somatic clone, third instar larval stage) PMID:18516287; gogo<H1675> (somatic clone) PMID:22241840; gogo<D1600> (somatic clone, third instar larval stage) PMID:18516287; 3 more
- Gp93: Gp93<EY06213> (third instar larval stage) PMID:28196412
- Graf: Graf<1> (adult stage, somatic clone) PMID:33892766; Graf<1> (adult stage) PMID:33892766
- grh: grh<05P010> PMID:26092715; grh<07C080> PMID:26092715
- Grip71 (Grip71): Grip71<120> (larval stage) PMID:38587100
- grn: grn<7L> (embryonic stage) PMID:22461564
- grnd (grindelwald): grnd<MI05292> (adult stage, progressive) PMID:32715522
- grp: grp<A196> (larval stage, somatic clone, conditional) PMID:34158506
- gt: gt<1> (third instar larval stage) PMID:20816678
- gukh: gukh<J1024> (somatic clone, third instar larval stage) PMID:18516287; gukh<I256> (somatic clone, third instar larval stage) PMID:18516287; gukh<J785> (somatic clone, third instar larval stage) PMID:18516287
- Gyc76C (Guanylyl cyclase at 76C): Gyc76C<KG03723ex173> (semidominant) PMID:15282266; Gyc76C<KG03723ex33> PMID:15282266; Gyc76C<KG03723> PMID:15282266; 2 more
- Gycalpha99B: Gycα99B<1> (recessive) PMID:11567060
- H217: H217<H217> (recessive) PMID:9485050
- haf: haf<LL01240> (recessive) PMID:18817735; haf<e02960> (recessive) PMID:18817735; haf<e04649> (recessive) PMID:18817735
- ham: ham<1> (adult stage, somatic clone) PMID:22197833; ham<1> (larval stage) PMID:24630726; ham<1> PMID:12193790; 1 more
- hb: hb<hs.PS> (heat sensitive) PMID:14534589; hb<hs.PS> (heat sensitive) PMID:16481472; hb<UAS.cWa> PMID:20732418
- hbn: hbn<15227> (embryonic stage) PMID:33993980; hbn<4028> (embryonic stage) PMID:33993980
- HDAC1: HDAC1<12-37> (somatic clone) PMID:20660276; HDAC1<303> (somatic clone) PMID:20660276; HDAC1<def24> (somatic clone) PMID:20660276
- HDAC3: HDAC3<N> (somatic clone) PMID:20660276
- heca: heca<43> (cell autonomous, somatic clone) PMID:23197702; heca<N954> (somatic clone, third instar larval stage) PMID:18516287; heca<C111> (somatic clone, third instar larval stage) PMID:18516287; 1 more
- Hecw: Hecw<CI> (adult stage) PMID:34531401; Hecw<KO> (adult stage) PMID:34531401
- Hem (HEM-protein): Hem<03335> (dominant) PMID:15385157; Hem<Δ2-6> PMID:15385157; Hem<J1-70> PMID:15385157; 3 more
- hep: hep<r75> (somatic clone) PMID:20035736; hep<r75> PMID:16369482; hep<1> PMID:17032066; 1 more
- HGTX: HGTX<D25> (embryonic stage) PMID:15456721; HGTX<UAS.cSa> PMID:19232326; HGTX<D25> (third instar larval stage) PMID:24550109
- hh: hh<ts2> (heat sensitive) PMID:22114271; hh<hs.PI> (adult stage, heat sensitive) PMID:19635474
- Hibch (3-hydroxyisobutyryl-CoA hydrolase): Hibch<mu4> (adult stage, progressive, somatic clone - tissue specific) PMID:40056416
- hid: hid<A206> (pupal stage) PMID:27256879; hid<GMR.PG> PMID:16168982; hid<GMR.PG> PMID:11880353
- Hipk: Hipk<w.D1> (embryonic stage) PMID:17682052
- hiw: hiw<ND8> PMID:16237161; hiw<ΔN> PMID:22954894; hiw<ND8> PMID:18716220; 20 more
- hkb: hkb<1> (embryonic stage) PMID:8812058; hkb<1> PMID:7576648
- hll: hll<1> (adult stage) PMID:26893370
- hook: hook<1> PMID:21562262; hook<11> PMID:11018772
- hop: hop<Tum.UAS> (larval stage) PMID:21857667
- hpo: hpo<MGH4> PMID:16906135; hpo<KC202> (somatic clone, third instar larval stage) PMID:26592338; hpo<BF33> (adult stage, progressive, somatic clone) PMID:21278706
- Hr39: Hr39<C13> (adult stage) PMID:33758182; Hr39<C13> (pupal stage) PMID:33758182; Hr39<C105> PMID:21131955
- Hr51: Hr51<LL04325> (somatic clone) PMID:22921367; Hr51<X1> (somatic clone) PMID:22921367; Hr51<LL04325> (somatic clone) PMID:26771490; 1 more
- Hrb27C: Hrb27C<E752> (somatic clone, third instar larval stage) PMID:18516287; Hrb27C<7E7-18> (adult stage, somatic clone) PMID:26313745; Hrb27C<k02814> (adult stage, somatic clone) PMID:26313745
- hrn: hrn<2> (somatic clone) PMID:12571111; hrn<1> (somatic clone) PMID:12571111
- HSPC300: HSPC300<Δ54.3> (dominant, larval stage) PMID:17894861; HSPC300<Δ54.3> (embryonic stage, maternal effect, recessive) PMID:17894861
- hth: hth<05745> PMID:15296748; hth<Meis1-P2> (recessive, somatic clone) PMID:21303851; hth<Meis1-P2> PMID:19799999; 1 more
- htl: htl<AB42> (embryonic stage) PMID:25033182; htl<AB42> (embryonic stage 13) PMID:15366011; htl<AB42> (embryonic stage, somatic clone) PMID:25033182
- hts: hts<null> (somatic clone) PMID:21128303; hts<01103> (third instar larval stage) PMID:25066865; hts<W532X> (recessive) PMID:21128303
- Hus1-like: Hus1-like<MI11259> (larval stage, conditional) PMID:34158506
- iav: iav<3621> (third instar larval stage) PMID:25451193; iav<hypoB-1> (third instar larval stage) PMID:25451193
- ida: ida<PL17> (third instar larval stage) PMID:16749923
- Idh: Idh<GE9298> (adult stage, progressive) PMID:28827794
- if: if<k27e> PMID:12605457; if<k27e> PMID:17537798; if<k27e> PMID:12040052
- ifc: ifc<js2> (larval stage) PMID:38996053; ifc<js1> (larval stage) PMID:38996053; ifc<js3> (larval stage) PMID:38996053
- IKKbeta: IKKβ<CR> (third instar larval stage) PMID:30344041
- IKKepsilon (I-kappaB kinase epsilon): IKKε<1> (pupal stage, somatic clone) PMID:19329489; IKKε<alice> (pupal stage, somatic clone) PMID:19329489
- imd: imd<NP1182> (third instar larval stage) PMID:30344041
- Imp: Imp<8> PMID:24290980; Imp<G00080.CRISPR-ΔPLD> (adult stage) PMID:31197139; Imp<7> (adult stage, somatic clone) PMID:31197139; 2 more
- inaE: inaE<Exc.90.1> (embryonic stage 16) PMID:33912677
- inc: inc<1> (third instar larval stage) PMID:28558011; inc<f00285> (third instar larval stage) PMID:28558011; inc<mw> PMID:23055946; 2 more
- Incenp: Incenp<EC3747> PMID:16507586
- ind: ind<10A013> PMID:26092715; ind<unspecified> PMID:11874912
- InR (Insulin-like receptor): InR<353> (adult stage, somatic clone) PMID:32175842; InR<273> (adult stage, somatic clone) PMID:32175842; InR<273> PMID:12702880; 3 more
- insc: insc<22> (somatic clone) PMID:19782677; insc<22> PMID:12101099; insc<22> (embryonic stage) PMID:19088087; 1 more
- IntS1: IntS1<EY18784> (larval stage, somatic clone) PMID:31018143
- IntS8: IntS8<SH1314> (larval stage, somatic clone) PMID:31018143
- iPLA2-VIA: iPLA2-VIA<null> (adult stage, progressive) PMID:31548400; iPLA2-VIA<EY05103> (progressive) PMID:26001724
- Ir8a: Ir8a<1> (adult stage, progressive) PMID:38832356
- Iswi: Iswi<2> (third instar larval stage) PMID:33980485
- Itgbn: Itgbn<1> (third instar larval stage) PMID:23054837
- J16: J16<J16> (somatic clone, third instar larval stage) PMID:16749923
- jeb: jeb<k05644> (somatic clone, third instar larval stage) PMID:22949158; jeb<SH0422> (somatic clone) PMID:17350579
- jing: jing<3> PMID:12111212; jing<3> PMID:15511644; jing<3> PMID:16648585; 1 more
- Jra: Jra<IA109> (larval stage) PMID:41325467
- jumu: jumu<X3> PMID:10910130; jumu<06439> PMID:10910130
- KaiR1D: KaiR1D<MB01010> (larval stage) PMID:28658618; KaiR1D<f03502> (larval stage) PMID:28658618
- kali: kali<1> (somatic clone) PMID:12571111
- Kap-alpha3: Kap-α3<17-76> PMID:19906964
- Kap3: Kap3<V6> PMID:21233284
- kat-60L1 (katanin p60-like 1): kat-60L1<F1> (P-stage, somatic clone) PMID:34338441; kat-60L1<c01236> (pupal stage) PMID:19329489
- Kat60: Kat60<17A> (third instar larval stage) PMID:24550114
- kay: kay<EY08232> PMID:18548486; kay<2> PMID:18548486
- Kdm5: Kdm5<140> (third instar larval stage) PMID:33596422
- kermit: kermit<ex31> (embryonic stage, semidominant) PMID:24284209
- Khc: Khc<KO.mutA> (third instar larval stage) PMID:27512046; Khc<k13314> (recessive) PMID:18725959; Khc<8> (somatic clone) PMID:21880894; 1 more
- kirre: kirre<sps-1> PMID:38381608
- kis (kismet): kis<LM27> (pupal stage, somatic clone) PMID:20716578; kis<LM27> (somatic clone, third instar larval stage) PMID:20716578; kis<LM27> (adult stage, somatic clone) PMID:20716578
- Klp64D: Klp64D<k1> PMID:21233284; Klp64D<k5> PMID:21233284
- Klp68D: Klp68D<KG03849> PMID:21233284
- klu: klu<212lR51C> (somatic clone) PMID:23665475
- kn: kn<03P091> PMID:26092715; kn<05FT> PMID:26092715; kn<02F034> PMID:26092715; 3 more
- ko: ko<a.hs> PMID:9311990
- Kr: Kr<hs.PS> (heat sensitive) PMID:16481472
- ktub: ktub<115-4> (conditional) PMID:23228091
- kug: kug<ΔICD.3xGFP> (adult stage, semidominant) PMID:39055932; kug<N103-2> (P-stage) PMID:39055932; kug<N103-2> (adult stage, recessive) PMID:39055932; 1 more
- kuz: kuz<2C041> (embryonic stage) PMID:22241838; kuz<H143> (dominant, embryonic stage 16) PMID:20570941; kuz<e29-4> (embryonic stage 16) PMID:20570941; 13 more
- l(2)gl: l(2)gl<1> PMID:16564014; l(2)gl<334> PMID:16357871; l(2)gl<js1> (larval stage) PMID:38996053
- l(3)1025: l(3)1025<1025> PMID:17164414
- l(3)11534: l(3)11534<11534> PMID:17164414
- l(3)12563: l(3)12563<12563> PMID:17164414
- l(3)2332: l(3)2332<2332> PMID:17164414
- l(3)2727: l(3)2727<unspecified> PMID:17164414
- l(3)3425: l(3)3425<unspecified> PMID:17164414
- l(3)3456: l(3)3456<unspecified> PMID:17164414
- l(3)7: l(3)7<7> PMID:17164414
- l(3)8172: l(3)8172<8172> PMID:17164414
- l(3)9374: l(3)9374<9374> PMID:17164414
- l(3)mbt: l(3)mbt<GM76> (third instar larval stage) PMID:21857667; l(3)mbt<ts1> (third instar larval stage) PMID:21857667
- lace: lace<k05305> (larval stage) PMID:29761896; lace<U2> (adult stage, somatic clone) PMID:30778062
- lackluster: lackluster<1> (larval stage) PMID:16415365
- LanA (Laminin A): LanA<9-32> (embryonic stage) PMID:9527881; LanA<9-32> PMID:12040052
- lap: lap<1> (third instar larval stage) PMID:12451127; lap<1> PMID:16546084
- Lapsyn: Lapsyn<zg1> (dominant, third instar larval stage) PMID:21422168
- Lar (Leukocyte-antigen-related-like): Lar<C12> (somatic clone) PMID:16864797; Lar<2127> (somatic clone) PMID:15673571; Lar<2127> PMID:18400161; 13 more
- lbe: lbe<12C005> PMID:26092715
- lbm: lbm<Y13> PMID:8596956; lbm<Y13> (embryonic stage) PMID:10068645
- lent: lent<1> (larval stage) PMID:16415365
- levy: levy<1> PMID:17435251
- Lim1: Lim1<E9> PMID:17276922; Lim1<E4> PMID:17276922
- Lim3: Lim3<6> (dominant) PMID:15469973
- LIMK1 (LIM domain kinase 1): LIMK1<agn-X1> (adult stage); LIMK1<P29> (adult stage); LIMK1<EY08757> (embryonic stage) PMID:21471368
- Liprin-alpha: Liprin-α<oos> PMID:16864797; Liprin-α<oos> PMID:21084592; Liprin-α<E> (pupal stage, somatic clone) PMID:31353313; 8 more
- Liprin-beta: Liprin-β<Δ83> PMID:21084592; Liprin-β<Δ51> PMID:21084592
- Lis-1: Lis-1<G10.14> (somatic clone) PMID:18758451; Lis-1<G10.14> (somatic clone) PMID:11056531; Lis-1<G10.14> (recessive, somatic clone, third instar larval stage) PMID:18758452; 1 more
- Lkb1: Lkb1<4B1-11> (pupal stage, somatic clone) PMID:28554895; Lkb1<4A4-2> (pupal stage, somatic clone) PMID:28554895
- lmgA: lmgA<03424> (somatic clone) PMID:12818174
- lncRNA:let7C: lncRNA:let7C<KO2> (somatic clone) PMID:22814608; lncRNA:let7C<KO1> (somatic clone) PMID:22814608; lncRNA:let7C<KO2> (dominant) PMID:22814608; 1 more
- loco: loco<Δ13> PMID:16213218; loco<P452> PMID:18430931; loco<P283> PMID:15937221
- lola: lola<c46> (somatic clone) PMID:24290980; lola<e76> (somatic clone) PMID:17634136; lola<ORE119> (somatic clone) PMID:17634136; 22 more
- lop: lop<1> PMID:1634996; lop<1>
- loqs: loqs<f00791> (embryonic stage) PMID:18634873; loqs<f00791> (conditional) PMID:22343898
- LpR1: LpR1<Df> (dominant, larval stage) PMID:33893307
- Lrp4 (LDL receptor related protein 4): Lrp4<dalek> (adult stage) PMID:28606304
- Lrrk: Lrrk<e03680> (dominant, third instar larval stage) PMID:28482024; Lrrk<e03680> PMID:21159966; Lrrk<unspecified> (larval stage) PMID:25288684; 1 more
- lush: lush<1> PMID:15664171
- lute: lute<KG02251> (late embryonic stage) PMID:18855900
- lwr: lwr<05486> (somatic clone) PMID:12818174
- lz: lz<3> PMID:11874920
- mace: mace<1> (larval stage) PMID:16415365
- Mad: Mad<1-2> (larval stage, somatic clone) PMID:39137988; Mad<k00237> (larval stage) PMID:24553921; Mad<GD4121> (third instar larval stage) PMID:22959350; 6 more
- Mad1: Mad1<1> (third instar larval stage) PMID:28351851
- maf-S: maf-S<9-1> (P-stage, somatic clone) PMID:34348164; maf-S<8-3> (P-stage, somatic clone) PMID:34348164
- mahj (mahjong): mahj<1> (larval stage) PMID:31170139
- mam: mam<ΔC> (embryonic stage 13) PMID:22046261; mam<k1514> PMID:17220884; mam<8> (embryonic stage 16) PMID:22046261; 5 more
- mamo: mamo<as> (P-stage, somatic clone) PMID:38906235
- MAN1: MAN1<ΔC> PMID:20036230
- Marf (Mitochondrial assembly regulatory factor): Marf<B> (adult stage, progressive) PMID:28965825; Marf<J> (adult stage, somatic clone) PMID:31101394
- mats: mats<unspecified> (somatic clone) PMID:18267091; mats<e03077> (embryonic stage) PMID:26592338
- mav: mav<ko> (third instar larval stage) PMID:30157422
- mbc: mbc<D11.2> (embryonic stage) PMID:21283588
- mbm: mbm<N337> (female limited) PMID:15375215
- Mbs: Mbs<H2568> (somatic clone, third instar larval stage) PMID:18516287
- mbt: mbt<P1> (adult stage, progressive) PMID:34125184; mbt<P1> (somatic clone, wandering third instar larval stage) PMID:30885947; mbt<P1> (wandering third instar larval stage) PMID:30885947; 1 more
- Mcm3: Mcm3<smu> (adult stage) PMID:27283469
- MCPH1: MCPH1<Exc21> (adult stage, male) PMID:17895362; MCPH1<Z1861> (adult stage, male) PMID:17895362
- Mctp: Mctp<MI02901> (third instar larval stage) PMID:28485711; Mctp<e00415> (third instar larval stage) PMID:28485711
- Med: Med<G112> PMID:15046722; Med<C246> PMID:15046722; Med<unspecified> PMID:15046722; 1 more
- Megf8: Megf8<HSC> (larval stage, recessive) PMID:35944997
- mei-41: mei-41<29D> (larval stage, conditional) PMID:34158506
- meigo: meigo<1> (adult stage, somatic clone) PMID:23624514; meigo<del> (adult stage, somatic clone) PMID:23624514
- metro: metro<47> PMID:20427642
- Mettl3: Mettl3<null> (third instar larval stage) PMID:27919077
- mew: mew<M6> PMID:12040052; mew<M6> PMID:17537798
- Mgat1 (Mannosyl (alpha-1,3-)-glycoprotein beta-1,2-N-acetylglucosaminyltransferase): Mgat1<1> (recessive) PMID:16522637
- mGluR: mGluR<112b> PMID:21515581; mGluR<112b> PMID:18280750; mGluR<112b> (recessive) PMID:15483129
- mgr: mgr<G5308> (third instar larval stage) PMID:27025979
- Mi-2: Mi-2<j3D4> PMID:16547170
- Mical: Mical<I666> (third instar larval stage) PMID:17350233; Mical<I696> PMID:17350233; Mical<K583> (larval stage) PMID:17350233; 8 more
- mid: mid<1> PMID:16499900; mid<GA174> PMID:16499900; mid<1> (embryonic stage) PMID:19088087; 6 more
- Miga: Miga<XKYF025> (adult stage, progressive, somatic clone) PMID:26711011
- milt: milt<186> PMID:12495622; milt<EY14443> (adult stage, somatic clone) PMID:31101394; milt<33-853> (adult stage, somatic clone) PMID:23314018
- mir-124 (mir-124 stem loop): mir-124<7> (larval stage) PMID:22347817; mir-124<6> (larval stage) PMID:22347817; mir-124<KO> (third instar larval stage) PMID:25169673; 1 more

Identifier: FBcv:0000435
Synonyms: neuroanatomy defective
Parent terms: is a phenotype
